lymphocyte migration
Homo sapiens, Harmonizome dataset GO Biological Process Annotations 2015

The movement of a lymphocyte within or between different tissues and organs of the body. (Gene Ontology, GO_0072676)

Link: http://amigo.geneontology.org/amigo/term/GO:0072676
Set type: biological process

Genes (29):
ADAM8, ARTN, CCL2, CCL3, CCR2, CCR7, CKLF, CX3CL1, CXCL10, CXCL11, CXCL13, CXCL16, CXCL9, CXCR3, GAS6, GATA3, GPR15, ITGA4, ITGB7, MYO1G, PIK3CD, PIK3CG, RET, S1PR1, SAA1,
SPNS2, TBX21, XCL1, ZAP70
